Skf 86002
Homo sapiens, DSigDB

Evidence: PubChem bioassay activity

Targets (1):
- YES1 (YES proto-oncogene 1, Src family tyrosine kinase): Potency 0.5191 uM
